Organism: Rattus norvegicus
Source: Rat Genome Database disease ontology annotations
Evidence codes: ISO sequence orthology; ISS sequence or structural similarity

Genes annotated directly (27):
- Lrat (lecithin retinol acyltransferase): ISO from CTD PMID:16250670
- mt-Nd4l (NADH dehdrogenase 4L, mitochondrial): ISO from CTD; ISO from ClinVar PMID:11935318; ISO PMID:11935318; 1 more
- mt-Atp6 (ATP synthase 6, mitochondrial): ISO from CTD; ISO from ClinVar PMID:16217706; ISO PMID:20454697 | susceptibility, ISO PMID:19026397
- mt-Nd4 (NADH dehydrogenase 4, mitochondrial): ISO from ClinVar PMID:10590437; ISO PMID:12436196; ISO from CTD PMID:15342361; 6 more
- mt-Nd1 (NADH dehydrogenase 1, mitochondrial): ISO from ClinVar PMID:10976107; ISO PMID:11479733; ISO PMID:12112111; 5 more
- Ephx1 (epoxide hydrolase 1): onset, ISO PMID:15838728
- Opa1 (OPA1, mitochondrial dynamin like GTPase): ISO from ClinVar PMID:25741868
- Sod2 (superoxide dismutase 2): ISO PMID:12601034 | treatment, ISO PMID:15293270
- mt-Co1 (cytochrome c oxidase I, mitochondrial): ISO from ClinVar PMID:15647368
- mt-Nd3 (NADH dehydrogenase 3, mitochondrial): ISO PMID:19458970
- Rp1 (RP1, axonemal microtubule associated): ISO from ClinVar PMID:28492532
- Tp53 (tumor protein p53): onset, ISO PMID:15838728
- Parl (presenilin associated, rhomboid-like): ISO PMID:20407791
- Il1a (interleukin 1 alpha): ISO from CTD PMID:7979221
- Rdh12 (retinol dehydrogenase 12): ISO PMID:15322982
- Rpgrip1 (RPGR interacting protein 1): ISO PMID:11283794
- Mfn2 (mitofusin 2): ISO from ClinVar PMID:25741868
- Ndufs2 (NADH:ubiquinone oxidoreductase core subunit S2): ISO from ClinVar PMID:25741868
- Rpe65 (retinoid isomerohydrolase RPE65): ISO from CTD PMID:16828753
- mt-Nd6 (NADH dehydrogenase 6, mitochondrial): ISO from ClinVar PMID:12736867; ISO from CTD PMID:15342361; ISO PMID:19732751; 4 more
- Apoa4 (apolipoprotein A4): ISO PMID:18061280
- mt-Co3 (cytochrome c oxidase III, mitochondrial): ISO from CTD; ISO from ClinVar PMID:8037217
- mt-Nd2 (NADH dehydrogenase 2, mitochondrial): ISO from CTD; ISO PMID:20454697; ISO from ClinVar PMID:30143805
- Il1b (interleukin 1 beta): ISO from CTD PMID:7979221
- mt-Nd5 (NADH dehydrogenase 5, mitochondrial): ISO PMID:16240359; ISO PMID:16816025; ISO PMID:1732158; 4 more
- mt-Cytb (cytochrome b, mitochondrial): ISO from CTD; ISO from ClinVar PMID:30143805
- Prickle3 (prickle planar cell polarity protein 3): ISO from CTD; ISO from ClinVar

Shown not to apply (1):
- Parl : no association, ISO PMID:20711738

Further genes annotated to more specific terms (2):
Dnajc30, Ndufaf5

Disease: Leber hereditary optic neuropathy
A maternally linked genetic disorder that presents in mid-life as acute or subacute central vision loss leading to central scotoma and blindness. The disease has been associated with missense mutations in the mtDNA, in genes for Complex I, III, and IV polypeptides, that can act autonomously or in association with each other to cause the disease. (from Online Mendelian Inheritance in Man, http://www.ncbi.nlm.nih.gov/Omim/, MIM#535000 (April 17, 2001))
Identifier: DOID:705
Synonyms: hereditary optic neuroretinopathy; Leber's Hereditary Optic Atrophy; Leber's Hereditary Optic Neuropathy; Leber's optic atrophy; Leber's optic neuropathy; Leber hereditary optic atrophy
Parent terms: is a mitochondrial metabolism disease; is a Hereditary Optic Atrophies
Child terms with annotated genes: Leber plus disease (2); Leber Hereditary Optic Neuropathy, Autosomal Recessive  2 (1); Nuclear Type Mitochondrial Complex I Deficiency 38 (1); Leber Optic Atrophy, Susceptibility To (1)
